glucosinolate metabolic process (GO:0019760)
Arabidopsis thaliana, miEAA, GO Annotations indirect mature

microRNAs (2):
ath-miR396a-5p, ath-miR396b-5p
